Disease: holoprosencephaly 5
Species: Mus musculus
Database: Rat Genome Database disease ontology annotations
Description: A holoprosencephaly that has material basis in heterozygous mutation in the ZIC2 gene on chromosome 13q32.
Identifier: DOID:0110878
Synonyms: HPE5; ZIC2-RELATED CONDITION
Parent terms: is a autosomal dominant disease; is a holoprosencephaly
Evidence codes: IAGP association of genotype and phenotype; ISO sequence orthology

Genes annotated directly (1):
- Zic2 (zinc finger protein of the cerebellum 2): IAGP from MouseDO; ISO from CTD; ISO from OMIM; 1 more
